Apoptotic cleavage of cellular proteins
Homo sapiens, miEAA, miRPathDB Reactome mature

microRNAs (8):
hsa-miR-224-5p hsa-miR-34c-5p hsa-miR-615-3p hsa-miR-34a-5p hsa-miR-138-5p hsa-miR-135a-5p hsa-miR-885-5p hsa-miR-124-3p
